# PMC7471622-mmc5.xlsx-down Wih Age NB adult-Unnamed 10

Organism: Homo sapiens
Source: Enrichr library Rummagene signatures
Set type: gene sets mined from supplementary tables of open-access papers
Resource: https://rummagene.com/

Labelled down (24):
BMPR1B, CD36, ECI2, FABP5, PSME1, GSTZ1, ADSL, PTS, HSP90AA4P, RAP1GDS1, MIF, IL4I1, ODC1, MDH2, ECH1, VNN1, CA2, LDHA, HSP90AA1, FABP5P3, PDHB, OSTC, IDH3G, APEX1

Study: PMC7471622
